Organism: Rattus norvegicus
Source: Gene Ontology annotations
Aspect: biological process
Evidence codes: IBA biological aspect of ancestor; IDA direct assay; IEA electronic annotation; IMP mutant phenotype; ISO sequence orthology

Genes annotated directly (9):
- Pllp (plasmolipin): involved in, IEA; ISO
- Pals1 (protein associated with LIN7 1, MAGUK p55 family member): involved in, IMP PMID:20237282
- Fig4 (FIG4 phosphoinositide 5-phosphatase): acts upstream of or within, ISO
- Gpc1 (glypican 1): involved in, IDA PMID:16407548
- Mtmr2 (myotubularin related protein 2): acts upstream of or within, ISO
- Pmp22: acts upstream of or within, ISO | involved in, IBA
- Mbp: involved in, ISO
- Tppp (tubulin polymerization promoting protein): involved in, IMP PMID:19606501; IEA; ISO
- Pikfyve (phosphoinositide kinase, FYVE-type zinc finger containing): acts upstream of or within, ISO

Further genes annotated to more specific terms (20):
Abca2, Ank2, Cd9, Ckap5, Cntn1, Cntnap1, Dicer1, Epb41l3, Ercc2, Gnpat, Itgb4, Mag, Mios, Mobp, Ncmap, Nfasc, Prx, Tenm4, Tlr2, Ugt8

GO term: myelin assembly
The process in which the wraps of cell membrane that constitute myelin are laid down around an axon in the central or peripheral nervous system.
Identifier: GO:0032288
Synonyms: myelin sheath assembly
Parent terms: is a cellular component assembly involved in morphogenesis; part of myelination
Child terms with annotated genes: paranodal junction assembly (8); central nervous system myelin formation (9); peripheral nervous system myelin formation (4)
